# TOE1

Organism: Homo sapiens
Source: Harmonizome dataset Pathway Commons Protein-Protein Interactions
Set type: interacting protein
Association: protein-protein associations from low-throughput or high-throughput protein-protein interaction data
Measurement: association by data aggregation

target of EGR1, member 1 (nuclear).  (NCBI Entrez Gene Database, 114034)

Genes (321):
ABCF3 ACACA ACLY AGGF1 AIMP1 AIMP2 ALYREF ANXA2 AP2A1 APLP1 ARRB1 ASCC3 ASF1A ASF1B ATG4B ATG7 BCLAF1 BUD23 C1QBP CA12 CAND1 CAPRIN1 CDKN2AIP CELF1 CIAO1
CIRBP CNBP CPSF6 CPSF7 CSDE1 CUL3 CWF19L1 DAP3 DARS1 DAZAP1 DBR1 DCD DDX1 DDX17 DDX18 DDX21 DDX3X DDX5 DDX6 DECR1 DHX9 DNAJA2 DNAJC9 DUS3L EEF1E1
EFTUD2 EIF2S1 EIF2S2 EIF3A EIF3B EIF3C EIF3D EIF3E EIF3F EIF3G EIF3I EIF3L EIF3M EIF4B EIF4H ELAVL1 EMG1 EPRS1 ERH EWSR1 FCF1 FGFBP1 FLCN FLNC FMR1
FNIP1 FUBP1 FUBP3 FUS FXR1 G3BP1 G3BP2 GABARAP GABARAPL2 GEMIN5 GMPPA GRPEL1 GTF2I GTPBP10 GTPBP4 H1-10 H1-5 H4C6 HADHA HADHB HDLBP HNF4A HNRNPA0 HNRNPA1 HNRNPA2B1
HNRNPA3 HNRNPAB HNRNPC HNRNPD HNRNPDL HNRNPF HNRNPH1 HNRNPH2 HNRNPK HNRNPL HNRNPM HNRNPR HNRNPU HNRNPUL2 HPSE HSPA1B HSPA8 HSPA9 IARS1 IFIT1 IFIT1B IFIT2 IFIT3 IGF2BP2 IGF2BP3
IK IL7R ILF2 ILF3 IPO5 KARS1 KHDRBS1 KHSRP KIF2A KPNA2 KRI1 LARP1 LARP1B LARP4B LARS1 LRPPRC LRRC59 LSM14A LSM4 MARS1 MATR3 MCCC1 MCCC2 MOV10 MPO
MRM1 MRPL16 MRPS12 MRPS23 MRPS7 MTDH NEDD4 NOLC1 NONO NOP16 NOP9 NUCLEOLIN NUDT21 NXF1 PABPC1 PABPC4 PABPN1 PARN PATL1 PC PCCA PCCB PNN POLD1 POLR2E
POLRMT PPP1CA PRCC PRKAA1 PRKDC PRMT1 PRPF19 PRPF31 PYM1 QARS RAB40C RARS1 RBM10 RBM14 RBM39 RBM42 RBM8A RBMX RFC5 RNMT RPL10 RPL15 RPL17 RPL19 RPL22
RPL23 RPL23A RPL24 RPL26 RPL26L1 RPL27A RPL31 RPL32 RPL35 RPL36A RPL37 RPL38 RPL5 RPL8 RPLP1 RPS10 RPS11 RPS12 RPS13 RPS14 RPS15 RPS15A RPS17 RPS18 RPS19BP1
RPS2 RPS21 RPS23 RPS24 RPS25 RPS26 RPS27 RPS28 RPS29 RPS3 RPS3A RPS4X RPS6 RPS7 RPS8 RPS9 RPSA RTCA RTCB RTRAF S100A7 SART1 SEC31B SERBP1 SF3B1
SF3B2 SF3B3 SFPQ SH3GL3 SH3GLB1 SH3GLB2 SLIRP SND1 SNRNP200 SNRNP70 SNRPA SNRPA1 SNRPB SNRPB2 SNRPC SNRPD1 SNRPD2 SNRPD3 SNRPE SNRPF SQSTM1 SRP14 SRP9 SRSF1 SRSF2
SRSF5 SRSF6 SRSF7 SRSF9 SSB SSBP1 STRAP SUB1 SUMO1 SYNCRIP TAF15 TARDBP TCP1 TFAM THRAP3 TP53 TRIM28 TRMT112 TRMT6 TRMT61A TSLIG3A TSLIG3B TUBB U2AF1 UBA52
UBC UNC13B USP10 WDR36 WDR77 WDR83 WWOX XAB2 XRCC5 XRCC6 XRN2 YBX1 YBX3 YWHAQ ZC3H14 ZC3H15 ZC3H4 ZCCHC3 ZNF207 ZNF768 ZNRD2

Link: http://www.ncbi.nlm.nih.gov/gene/114034
